stereocilium base
Macaca mulatta, Gene Ontology annotations

The tapered base of the stereocilium adjacent to where it joins the hair cell body. This region contains a rootlet comprised of bundled actin filaments which spans the joint and stabilizes the stereocilium.

Identifier: GO:0120044
Synonyms: stereocilium taper
Parent terms: is a cellular anatomical structure; part of stereocilium
Aspect: cellular component
Evidence codes: IBA biological aspect of ancestor; IEA electronic annotation

Genes annotated directly (2):
- A0A5F7ZFZ2: is active in, IBA
- TPRN (taperin): is active in, IBA | located in, IEA

Genes annotated directly: located in, IEA (5):
PTPRQ, TRIOBP, PJVK, RDX, MYO7A
